Organism: Homo sapiens
Source: Harmonizome dataset GO Biological Process Annotations 2025
Set type: biological process
Association: gene-biological process associations from curated gene annotations
Measurement: association by literature curation

Genes (48):
- ABCC9 (ATP binding cassette subfamily C member 9)
- ACE (angiotensin I converting enzyme)
- AKAP9 (A-kinase anchoring protein 9)
- ANK2 (ankyrin 2)
- BIN1 (bridging integrator 1)
- CACNA1C (calcium voltage-gated channel subunit alpha1 C)
- CACNA1D (calcium voltage-gated channel subunit alpha1 D)
- CACNA1G (calcium voltage-gated channel subunit alpha1 G)
- CACNA2D1 (calcium voltage-gated channel auxiliary subunit alpha2delta 1)
- CACNB2 (calcium voltage-gated channel auxiliary subunit beta 2)
- CAMK2D (calcium/calmodulin dependent protein kinase II delta)
- CAV1 (caveolin 1)
- CTNNA3 (catenin alpha 3)
- DSC3 (desmocollin 3)
- DSG2 (desmoglein 2)
- DSPP (dentin sialophosphoprotein)
- HCN1 (hyperpolarization activated cyclic nucleotide gated potassium channel 1)
- HCN3 (hyperpolarization activated cyclic nucleotide gated potassium channel 3)
- HCN4 (hyperpolarization activated cyclic nucleotide gated potassium channel 4)
- ISL1 (ISL LIM homeobox 1)
- JUP (junction plakoglobin)
- KCNA5 (potassium voltage-gated channel subfamily A member 5)
- KCND3 (potassium voltage-gated channel subfamily D member 3)
- KCNE1 (potassium voltage-gated channel subfamily E regulatory subunit 1)
- KCNE2 (potassium voltage-gated channel subfamily E regulatory subunit 2)
- KCNE3 (potassium voltage-gated channel subfamily E regulatory subunit 3)
- KCNE4 (potassium voltage-gated channel subfamily E regulatory subunit 4)
- KCNE5 (potassium voltage-gated channel subfamily E regulatory subunit 5)
- KCNH2 (potassium voltage-gated channel subfamily H member 2)
- KCNH6 (potassium voltage-gated channel subfamily H member 6)
- KCNJ2 (potassium inwardly rectifying channel subfamily J member 2)
- KCNJ3 (potassium inwardly rectifying channel subfamily J member 3)
- KCNJ5 (potassium inwardly rectifying channel subfamily J member 5)
- KCNQ1 (potassium voltage-gated channel subfamily Q member 1)
- MEF2A (myocyte enhancer factor 2A)
- PKP2 (plakophilin 2)
- SCN1B (sodium voltage-gated channel beta subunit 1)
- SCN2B (sodium voltage-gated channel beta subunit 2)
- SCN3B (sodium voltage-gated channel beta subunit 3)
- SCN4B (sodium voltage-gated channel beta subunit 4)
- SCN5A (sodium voltage-gated channel alpha subunit 5)
- SLC4A3 (solute carrier family 4 member 3)
- SLC9A1 (solute carrier family 9 member A1)
- SPTBN4 (spectrin beta, non-erythrocytic 4)
- SRC (SRC proto-oncogene, non-receptor tyrosine kinase)
- TMEM65 (transmembrane protein 65)
- TRPM4 (transient receptor potential cation channel subfamily M member 4)
- YWHAE (tyrosine 3-monooxygenase/tryptophan 5-monooxygenase activation protein epsilon)

Set: cardiac conduction
Transfer of an organized electrical impulse across the heart to coordinate the contraction of cardiac muscles. The process begins with generation of an action potential (in the sinoatrial node (SA) in humans) and ends with a change in the rate, frequency, or extent of the contraction of the heart muscles. (Gene Ontology, GO_0061337)
Link: http://amigo.geneontology.org/amigo/term/GO:0061337
